Organism: Homo sapiens
Source: Enrichr library Rummagene signatures
Set type: gene sets mined from supplementary tables of open-access papers
Resource: https://rummagene.com/

Labelled up (162):
CTBP2, MT-ND1, COL4A2, PRICKLE2, SASH1, MT-ATP6, TACC2, SFTPB, NCKAP5, DLC1, NAMPT, WWC1, PLCB1, B4GALT5, RGL1, RBMS3, MS4A6E, SLCO3A1, SH3D19, ARHGEF12, DHFR, STARD13, GRB10, PHACTR1, SLC26A3,
DYSF, DHFR2, MT-CO1, PTPRM, KIAA1671, HBA1, LPP, SLC27A6, RASGEF1B, TJP1, RBMS2, RAPGEF4, COL1A2, CKAP4, RIPK2, CAMSAP2, FN1, VWF, ADGRF5, PLXDC2, HBA2, SH3RF3, SIPA1L2, ITGA1, CDC42BPA,
PRKG1, SH3PXD2B, FGF14, SVIL, YAP1, RBMS1, DGKH, IGF2BP2, CACNB2, ENAH, MS4A6A, LAMA2, HBB, TMTC1, ZBTB16, ZFHX3, DOCK1, FBXL7, RBPMS, PDE4D, TSHZ2, APBB2, MT-ND3, COL3A1, MT-ND4L,
DIP2C, THSD4, NEBL, MAPK10, IQCJ-SCHIP1, EXT1, STOX2, ADAMTS9, GPX3, SHANK2, SERPINE1, RAI14, CACNA1C, RBFOX1, LAMB1, IL1R1, FMNL2, PLXNA2, FNIP2, DOCK4, LAMC1, RBFOX2, WWTR1, CLDN5, LRMDA,
ZFPM2, CSMD1, MT-CO3, PTPRG, BICC1, FNBP1L, INO80D, PARD3, CALD1, MPDZ, FGFR1, PTPN14, AKAP12, RALGAPA2, MT-ATP8, BNC2, NHS, NAV2, MAGI1, DST, MIB1, WDFY3, A2M, TANC1, LDB2,
MT-ND5, SLC38A2, PARD3B, SLC25A37, MT-ND2, ANTXR1, MAGI2, MT-ND4, PBX1, EGFL7, PTPRE, LINGO1, NFIB, EPAS1, NFIA, TFPI, GALNT18, PPFIBP1, HBD, ADGRL2, DAPK2, SLC8A1, LTBP1, RASAL2, LIMCH1,
MT-ND6, SORBS1, MT-CO2, DLG2, PDZRN3, TIMP3, TBC1D8, KALRN, MT-CYB, TEAD1, P4HB, KIAA1217

Gene set: PMC7924267-media-20.xlsx-up 2-Feature
Study: PMC7924267
